Phenotype: Large clumps of pigment irregularly distributed along hair shaft
Species: Homo sapiens
Database: Human Phenotype Ontology gene annotations
Identifier: HP:0004527
Parent terms: is a Melanin pigment aggregation in hair shafts

Genes with this phenotype in their diseases (3):
- MYO5A (myosin VA): Griscelli syndrome type 1 (OMIM:214450, 4/4)
- MLPH (melanophilin): Griscelli syndrome type 3 (OMIM:609227, 2/2)
- LYST (lysosomal trafficking regulator): Chédiak-Higashi syndrome (ORPHA:167, frequent)
